PcG protein complex (GO:0031519)
Rattus norvegicus, miEAA, GO Annotations indirect mature

microRNAs (1):
- rno-miR-128-3p
